cytoplasmic vesicle membrane
Xenopus laevis, Gene Ontology annotations

The lipid bilayer surrounding a cytoplasmic vesicle.

Identifier: GO:0030659
Parent terms: is a vesicle membrane; part of cytoplasmic vesicle
Child terms with annotated genes: endosome membrane (345); transport vesicle membrane (130); Golgi-associated vesicle membrane (40); coated vesicle membrane (98); endocytic vesicle membrane (39); secretory granule membrane (15); pigment granule membrane (11)
Aspect: cellular component
Further genes annotated only to more specific terms: 492
Evidence codes: IEA electronic annotation; ISS sequence or structural similarity

Genes annotated directly (2):
- trim72.L (tripartite motif containing 72, E3 ubiquitin protein ligase L homeolog): located in, ISS; IEA
- vopp1.S (VOPP1, WBP1/VOPP1 family member S homeolog): located in, IEA; ISS

Genes annotated directly: located in, IEA (147):
rab39b.L, ncstn.S, gper1.L, rab20.S, clta.L, gabra2.L, rab11b.2.S, atp8a1.L, rab10.L, rap2b.S, ap1s2.S, ap1s3.S, atp6ap1.S, atp6ap1.2.L, rab14.S, hip1r.L, snx24.L, nde1.S, spire2.L, ap3d1.L, pkd2.L, zdhhc17.S, rab11a.L, marchf8.S, flrt1.L,
aqp2.L, rab20.L, hip1.S, ap3d1.S, snx9.L, ap1s1.S, snx33.S, hip1r.S, cadps2.L, rab8b.S, rap2b.L, tyrp1.S, cadps2.S, pacsin2.S, zdhhc13.L, cadps.S, nsg2.L, snx22.L, ap1s1.L, pde6d.S, ap3s2.S, rap2a.S, arhgap23.L, cltcl1.L, clta.S,
spire1.L, jmy.L, scnn1b.L, ap1g2.S, snx9.S, rab8b.L, ap1g2.L, appl2.L, scnn1b.S, rab11b.2.L, pacsin1.S, cltb.S, snx17.S, ap3s1.S, fzd6.S, rap2a.L, whamm.L, atp8a1.S, ap3m2.S, cltb.L, flrt1.S, cltc.L, gper1.S, ptprn.L, vopp1.L,
kcnq1.S, gabra2.S, syt11.S, nsg1.S, ncstn.L, rab11a.S, bace1.L, gabarap.L, zdhhc17.L, ap3m2.L, marchf3.S, aqp2.S, syt4.S, marchf3.L, myof.L, arhgap23.S, zpld1.S, hip1.L, ap1g1.L, tnk2.L, snx22.S, rab13.L, gabarapl1.S, wls.L, arhgap21.L,
arhgap21.S, snx18.L, tbc1d24.L, syt4.L, tyrp1.L, nsg2.S, rap2c.S, smagp.L, cadps.L, slc32a1.S, wls.S, aqp5.S, snx17.L, cltc.S, camkv.L, rhbg.S, bace1.S, spire2.S, nsg1.L, rap2c.L, spire1.S, smagp.S, ykt6.L, snx33.L, snx24.S,
cltcl1.S, rab11b.S, atp6ap1l.L, rhbg.L, atp6ap1.L, rab11b.L, nde1.L, pde6d.L, atp6ap1.2.S, ap1s3.L, ap1s2.L, tbc1d24.2.L, zpld1.L, abca12.S, rab39b.S, kcnq1.L, snx18.S, rab8a.L, fzd6.L, ykt6.S, tnk2.S, marchf8.L
